NADPH dehydrogenase (quinone) activity
Rattus norvegicus, Gene Ontology annotations

Catalysis of the reaction: NADPH + H+ + a quinone = NADP+ + a quinol.

Identifier: GO:0008753
Parent terms: is a NAD(P)H dehydrogenase (quinone) activity; is a NADPH dehydrogenase activity
Aspect: molecular function
Evidence codes: EXP inferred from experiment; IEA electronic annotation; ISO sequence orthology; ISS sequence or structural similarity

Genes annotated directly (8):
- Cbr1 (carbonyl reductase 1): enables, IEA
- Cbr1l1 (carbonyl reductase 1 like 1): enables, IEA
- Cbr1l2 (carbonyl reductase 1 like 2): enables, IEA
- Cbr3 (carbonyl reductase 3): enables, IEA; ISS; ISO
- Cbr4 (carbonyl reductase 4): enables, IEA; ISS; ISO
- Nqo1 (NAD(P)H quinone dehydrogenase 1): enables, EXP PMID:1703398; EXP PMID:7862630; IEA; ISO
- Rtn4ip1 (reticulon 4 interacting protein 1): enables, ISO
- Vat1 (vesicle amine transport 1): enables, ISS; IEA; ISO
